# mitochondrial complex IV deficiency nuclear type 23

Organism: Mus musculus
Source: Alliance of Genome Resources disease annotations
Evidence codes: IEA electronic annotation

A cytochrome-c oxidase deficiency disease characterized by infantile onset encephalopathy that has material basis in homozygous mutation in the COX11 gene on chromosome 17q22.

Associated genes (1):
- Cox11 (cytochrome c oxidase assembly protein 11, copper chaperone): implicated via orthology, IEA based on COX11 (Hsa), COX11 (Sce)

Identifier: DOID:0070485
Synonyms: MC4DN23
Parent terms: is a autosomal recessive disease; is a cytochrome-c oxidase deficiency disease
